SH3BP5L (Homo sapiens): relations recorded in curated interaction databases

SH3BP5L interacts with BICD1 (IntAct/BioGRID) [PMID 28514442, 33961781]; BTN2A1 (HPRD) [PMID 16189514]; BTRC (IntAct/BioGRID) [PMID 28514442, 33961781]; CARM1 (IntAct/BioGRID) [PMID 28514442, 33961781]; CCK (IntAct) [PMID 32814053]; CEP57 (IntAct/BioGRID) [PMID 32296183]; DISC1 (IntAct) [PMID 31413325]; EMC2 (IntAct/BioGRID) [PMID 32296183]; FAM161B (IntAct/BioGRID) [PMID 32296183]; FBXW11 (IntAct/BioGRID) [PMID 28514442, 33961781]; HEXIM1 (IntAct/BioGRID) [PMID 28514442, 33961781]; KIF20A (BioGRID) [PMID 31586073]; MIPOL1 (IntAct/BioGRID) [PMID 28514442, 33961781]; NINL (IntAct/BioGRID) [PMID 16189514]; PLEKHA5 (IntAct/BioGRID) [PMID 20936779]; PPP1R12A (IntAct/BioGRID) [PMID 28514442, 33961781]; PRPF40A (IntAct) [PMID 32814053]; RAB11A (IntAct/BioGRID) [PMID 28514442, 33961781, 34128958, 37232246]; RAB11B (IntAct/BioGRID) [PMID 26186194, 28514442, 32296183, 33961781]; RAB14 (IntAct/BioGRID) [PMID 32296183]; RAB25 (IntAct/BioGRID) [PMID 32296183, 37232246]; RNF146 (BioGRID) [PMID 34128958]; SH3GLB1 (IntAct) [PMID 32814053]; SUOX (IntAct/BioGRID) [PMID 32296183]; THG1L (IntAct/BioGRID) [PMID 28514442, 33961781].
SH3BP5L interacts with TNKS (IntAct/BioGRID) [PMID 28514442, 33961781, 34128958]; TNKS2 (IntAct/BioGRID) [PMID 28514442, 33961781, 34128958]; TOP3B (BioGRID) [PMID 35748872]; TRAF3IP1 (IntAct) [PMID 31413325]; TRIM25 (BioGRID) [PMID 29117863]; TRIM67 (BioGRID) [PMID 36215168]; WTAP (IntAct/BioGRID) [PMID 28514442, 33961781]; YWHAB (IntAct/BioGRID) [PMID 17353931, 28514442, 33961781]; YWHAG (IntAct/BioGRID/HPRD) [PMID 15324660, 17353931, 28514442, 33961781, 36931259]; YWHAH (IntAct/BioGRID) [PMID 28514442, 33961781]; YWHAQ (IntAct/BioGRID) [PMID 28514442, 33961781]; YWHAZ (IntAct/BioGRID) [PMID 15161933, 28514442, 33961781].